Organism: Aspergillus nidulans FGSC A4
Source: Gene Ontology annotations
Aspect: molecular function
Evidence codes: IBA biological aspect of ancestor; IEA electronic annotation

Genes annotated directly (2):
- ANIA_09244 (uncharacterized protein): enables, IBA
- ivoA (uncharacterized protein): enables, IBA

Genes annotated directly: enables, IEA (35):
- stcA
- ANIA_08910 (type I polyketide synthase)
- ANIA_08105 (uncharacterized protein)
- orsA
- ANIA_06791 (type I polyketide synthase)
- ANIA_05318 (uncharacterized protein)
- ANIA_11191 (type I polyketide synthase)
- ausA
- micA
- ANIA_07903 (beta-ketoacyl)
- ANIA_00016 (uncharacterized protein)
- ANIA_01680 (uncharacterized protein)
- mdpG
- ANIA_06448 (protein pkbA)
- ANIA_00523 (protein pkdA)
- ANIA_07071 (protein pkgA)
- ANIA_07838 (uncharacterized protein)
- ANIA_03273 (uncharacterized protein)
- aptA
- afoE
- afoG
- easB
- ANIA_10486 (putative NRPS-like enzyme)
- aarA (L-aminoadipate-semialdehyde dehydrogenase)
- apdA
- acvA
- fma-PKS (polyketide synthase fmaB)
- ANIA_03612 (type I polyketide synthase)
- ANIA_02064 (putative NRPS-like enzyme)
- ANIA_03230 (protein pkfA)
- wA
- ANIA_02032 (protein pkhA)
- ANIA_02035 (protein pkhB)
- ANIA_03386 (protein pkiA)
- sdgA

Genes annotated directly: enables, IBA; IEA (6):
ANIA_03496 ANIA_07884 asqK easA sidC sidD

GO term: phosphopantetheine binding
Binding to phosphopantetheine, the vitamin pantetheine 4'-(dihydrogen phosphate).
Identifier: GO:0031177
Parent terms: is a vitamin binding; is a anion binding; is a modified amino acid binding; is a sulfur compound binding
